negative regulation of neuron projection development
Bos taurus, Gene Ontology annotations

Any process that decreases the rate, frequency or extent of neuron projection development. Neuron projection development is the process whose specific outcome is the progression of a neuron projection over time, from its formation to the mature structure. A neuron projection is any process extending from a neural cell, such as axons or dendrites (collectively called neurites).

Identifier: GO:0010977
Parent terms: is a regulation of neuron projection development; is a negative regulation of cell projection organization
Regulates: negatively regulates neuron projection development
Child terms with annotated genes: negative regulation of axonogenesis (11); negative regulation of dendritic spine morphogenesis (2); negative regulation of neuron projection regeneration (6); negative regulation of dendrite development (3)
Aspect: biological process
Evidence codes: IEA electronic annotation; ISS sequence or structural similarity

Genes annotated directly (3):
- LPAR1 (lysophosphatidic acid receptor 1): involved in, ISS
- CIB1 (calcium and integrin binding 1): involved in, ISS; IEA
- FKBP4 (FKBP prolyl isomerase 4): involved in, ISS

Genes annotated directly: involved in, IEA (17):
- APOE (apolipoprotein E)
- BAG5 (BAG cochaperone 5)
- CRMP1 (collapsin response mediator protein 1)
- EFNB2 (ephrin B2)
- EPHA4 (EPH receptor A4)
- GAK (cyclin G associated kinase)
- KANK1 (KN motif and ankyrin repeat domains 1)
- MAG (myelin associated glycoprotein)
- MYLIP (myosin regulatory light chain interacting protein)
- NEU4 (neuraminidase 4)
- PTPRS (protein tyrosine phosphatase receptor type S)
- RTN4RL1 (reticulon 4 receptor like 1)
- SLIT2 (slit guidance ligand 2)
- SNAPIN (SNAP associated protein)
- SPOCK1 (SPARC (osteonectin), cwcv and kazal like domains proteoglycan 1)
- TSKU (tsukushi, small leucine rich proteoglycan)
- ZNF365 (zinc finger protein 365)

Further genes annotated to more specific terms (18):
- NGEF (neuronal guanine nucleotide exchange factor)
- DIP2B (disco interacting protein 2 homolog B)
- CDKL3 (cyclin dependent kinase like 3)
- SEMA3G (semaphorin 3G)
- ZNF296 (zinc finger protein 296)
- GDI1 (GDP dissociation inhibitor 1)
- EPHA7 (EPH receptor A7)
- MGARP (mitochondria localized glutamic acid rich protein)
- FIGNL2 (fidgetin like 2)
- LRP4 (LDL receptor related protein 4)
- EFNA1 (ephrin A1)
- INPP5F (inositol polyphosphate-5-phosphatase F)
- THY1 (Thy-1 cell surface antigen)
- RTN4 (reticulon 4)
- EFNB3 (ephrin B3)
- MT3 (metallothionein 3)
- MAP2 (microtubule associated protein 2)
- KIAA0319 (KIAA0319)
